Organism: Mus musculus
Source: Alliance of Genome Resources disease annotations
Evidence codes: IEA electronic annotation

Associated genes (1):
- Tgfb2 (transforming growth factor, beta 2): implicated via orthology, IEA based on TGFB2 (Hsa)

Disease: pancreatic adenosquamous carcinoma
A pancreatic ductal carcinoma that derives from squamous cells and gland-like cells.
Identifier: DOID:5637
Synonyms: adenosquamous carcinoma of pancreas; adenosquamous carcinoma of the pancreas
Parent terms: is a pancreatic ductal adenocarcinoma; is a adenosquamous carcinoma
